Organism: Homo sapiens
Source: DSigDB
Evidence: kinase inhibitor profiling, Roche panel

Targets (2):
- CLK4 (CDC like kinase 4): Ki 12.5893 nM
- IGF1R (insulin like growth factor 1 receptor): Ki 5.01187 nM

Compound: Kinome_3601
